Disease: autosomal dominant distal hereditary motor neuronopathy 4
Species: Xenopus laevis
Database: Alliance of Genome Resources disease annotations
Description: A distal hereditary motor neuropathy that has material basis in heterozygous mutation in the HSPB3 gene on 5q11.2.
Identifier: DOID:0111209
Synonyms: DHMN2C; distal hereditary motor neuronopathy, Harding type IIC; distal hereditary motor neuronopathy type 2C; distal hereditary motor neuronopathy, type IIC; distal hereditary motor neuropathy, autosomal dominant 4; distal hereditary motor neuropathy, Harding type IIC
Parent terms: is a autosomal dominant distal hereditary motor neuronopathy
Evidence codes: IEA electronic annotation

Associated genes (1):
- hspb3.L (heat shock protein family B (small) member 3 L homeolog): implicated via orthology, IEA based on HSPB3 (Hsa)
